Organism: Homo sapiens
Source: Orphanet rare diseases and associated genes

Associated genes (1):
- OTULIN (OTU deubiquitinase with linear linkage specificity): disease-causing germline mutation(s) (loss of function), PMID:27686184 PMID:27559085 PMID:27523608

Disease: Infantile-onset periodic fever-panniculitis-dermatosis syndrome
A rare genetic autoinflammatory syndrome characterized by early-onset of repeated episodes of fever, nodular neutrophil-rich panniculitis, arthralgia, and lipodystrophy. Additional reported features include diarrhea, failure to thrive, lymphadenopathy, and vasculitis. Laboratory examination may reveal elevated serum C-reactive protein and leukocytosis with neutrophilia in the absence of infection.
Identifier: ORPHA:500062
Parent terms: is a Hereditary periodic fever syndrome
